# PMC4496176-oncotarget-06-8687-s002.xls-prostate down-regulated-Unnamed 19

Organism: Homo sapiens
Source: Enrichr library Rummagene signatures
Set type: gene sets mined from supplementary tables of open-access papers
Resource: https://rummagene.com/

Labelled down (47):
ADAM17 APH1A CIRSR CREBBP CTBP1 CTBP2 DLL1 DLL3 DLL4 DTX1 DTX2 DTX3 DTX3L DTX4 DVL1 DVL1P1 DVL2 DVL3 EP300 HDAC1 HDAC2 HES1 HES5 JAG1 JAG2
KAT2A KAT2B LFNG MAML1 MAML2 MAML3 MFNG NCOR2 NOTCH1 NOTCH2 NOTCH3 NOTCH4 NUMB NUMBL PSEN1 PSEN2 PSENEN PTCRA RBPJ RBPJL RFNG SNW1

Study: PMC4496176
